Organism: Homo sapiens
Source: Enrichr library Virus-Host PPI P-HIPSTer 2020
Set type: human proteins that interact, or are predicted to interact, with a virus or viral protein
Resource: http://phipster.org/

Genes (29):
UBD, ITGA4, VCAM1, BRCA1, GRB2, MSN, STAT3, TRIB3, SQSTM1, VARS1, ELAVL1, EGFR, RBL2, SRC, EZR, SUMO1, ATM, CSNK2A1, STAT1, GSK3B, RB1, ARHGEF4, TARS1, RAD23B, FN1,
RBL1, CDK2, SMAD3, SUMO2

Set: Human papillomavirus 145 transforming protein (gene: E7)
